mesenchymal to epithelial transition
Homo sapiens, Gene Ontology annotations

A transition where a mesenchymal cell establishes apical/basolateral polarity, forms intercellular adhesive junctions, synthesizes basement membrane components and becomes an epithelial cell.

Identifier: GO:0060231
Synonyms: epithelial cell differentiation from mesenchymal cell; mesenchymal-epithelial transition
Parent terms: is a epithelial cell differentiation
Child terms with annotated genes: mesenchymal to epithelial transition involved in metanephros morphogenesis (7)
Aspect: biological process
Evidence codes: IDA direct assay; IMP mutant phenotype; ISS sequence or structural similarity; TAS traceable author statement

Genes annotated directly (8):
- BASP1 (brain abundant membrane attached signal protein 1): involved in, ISS
- CITED1 (Cbp/p300 interacting transactivator with ED-rich tail 1): involved in, TAS PMID:17336183
- CTNNB1 (catenin beta 1): involved in, IMP PMID:29910125
- DSG2 (desmoglein 2): involved in, IMP PMID:29910125
- FZD7 (frizzled class receptor 7): involved in, IMP PMID:17016432
- GATA3 (GATA binding protein 3): involved in, IDA PMID:20189993
- PAX2 (paired box 2): involved in, ISS
- WT1 (WT1 transcription factor): involved in, ISS

Further genes annotated to more specific terms (6):
SALL1, SMO, GREM1, PAX8, GDNF, SIX2
